Disease: Focal Facial Dermal Dysplasia
Species: Homo sapiens
Database: Rat Genome Database disease ontology annotations
Description: A heterogenous group of genetic disorders characterized by scar-like atrophic lesions on the temple region of the head including preauricular area. Location of skin defects is likely related to defects in fusion of embryonic facial prominences during development of the face. Focal facial dermal dysplasia (FFDD) is generally divided into four subtypes according to the location of the lesions and inheritance pattern.
Identifier: DOID:9000745
Synonyms: Facial Ectodermal Dysplasia; Facial Ectodermal Dysplasias; Focal Facial Dermal Dysplasias
Parent terms: is a ectodermal dysplasia
Child terms with annotated genes: Focal Facial Dermal Dysplasia 4 (1); Focal Facial Dermal Dysplasia 3 (1)
Evidence codes: EXP inferred from experiment

Genes annotated directly (2):
- TWIST2 (twist family bHLH transcription factor 2): EXP from CTD
- CYP26C1 (cytochrome P450 family 26 subfamily C member 1): EXP from CTD
